Organism: Homo sapiens
Source: miEAA, MNDR precursor

microRNAs (1):
- hsa-let-7i

microRNA set: Intestinal disease
